# Chromosome 17 trisomy

Organism: Homo sapiens
Source: DisGeNET, all sources
Class: Disease or Syndrome

Score below 0.1, mostly text-mined (6):
BRAF, PMP22, RET, TP53, VEGFA, PAX8

UMLS: C1096168
